Organism: Mus musculus
Source: miEAA, miRTarBase mature

microRNAs (14):
mmu-miR-377-3p, mmu-miR-669f-3p, mmu-miR-1198-5p, mmu-miR-3474, mmu-miR-466i-3p, mmu-miR-466p-5p, mmu-miR-466f-3p, mmu-miR-467f, mmu-miR-466a-5p, mmu-miR-466e-5p, mmu-miR-329-3p, mmu-miR-362-3p, mmu-miR-511-3p, mmu-miR-1187

microRNA set: Ints8
